Organism: Homo sapiens
Source: Enrichr library Orphanet Augmented 2021
Set type: genes associated with a disease
Resource: http://www.orphadata.org/

Genes (101):
A1CF ABCC6P1 ABCG8 AFM AGXT2 AHSG AKR1C4 ALB AMBP AMN APCS APOA1 APOA2 APOA5 APOC2 APOC3 APOH ASGR1 ASGR2 C4BPA C8A C8B C8G CFHR2 CFHR5
CHST13 CPB2 CPN1 CREB3L3 CRP CYP4F2 DIO1 F11 F13B F2 F7 F9 FABP1 FETUB FGA FGB FGG FGL1 GC GCGR HABP2 HAO1 HAO2 HGD HPD
HPX IGFBP1 ITIH1 ITIH2 ITIH3 KNG1 MAT1A MBL2 NAT8 NR0B2 NR1H4 OIT3 ORM1 ORM2 PAH PLA2G12B PON1 PRAP1 PROC PRODH2 PROZ RBP4 SAA4 SERPINA1 SERPINA11
SERPINA4 SERPINA6 SERPINA7 SERPINC1 SERPINF2 SLC17A1 SLC17A2 SLC22A7 SLC25A47 SLC28A1 SLC2A2 SLC39A5 SMLR1 TM4SF4 TM4SF5 TMEM82 TTR UGT1A3 UGT1A4 UGT1A9 UGT2A3 UGT2B10 UGT2B27P UGT2B4 UROC1
VTN

Set: Severe hereditary thrombophilia due to congenital protein C deficiency ORPHA:745
